# YPL150W

Organism: Saccharomyces cerevisiae
Source: YeastEnrichr library PPI Hubs BioGRID 2018
Set type: interaction partners of the named gene

Genes (63):
- ADH2 (alcohol dehydrogenase ADH2)
- ADO1 (adenosine kinase)
- AIM17 (Aim17p)
- APJ1 (Apj1p)
- ARO4 (3-deoxy-7-phosphoheptulonate synthase ARO4)
- BUD16 (putative pyridoxal kinase BUD16)
- CAR2 (ornithine-oxo-acid transaminase)
- CCR4 (CCR4-NOT core exoribonuclease subunit CCR4)
- CCT6 (chaperonin-containing T-complex subunit CCT6)
- CDC13 (telomere-binding protein CDC13)
- CDC28 (cyclin-dependent serine/threonine-protein kinase CDC28)
- CDC5 (polo kinase CDC5)
- CTA1 (catalase A)
- DBF2 (serine/threonine-protein kinase DBF2)
- DRS1 (putative ATP-dependent RNA helicase)
- EMI2 (putative glucokinase)
- ERR2 (phosphopyruvate hydratase ERR2)
- EUC1 (Euc1p)
- FRD1 (fumarate reductase)
- GND1 (phosphogluconate dehydrogenase (decarboxylating) GND1)
- HHF1 (histone H4)
- HHF2 (histone H4)
- HHT1 (histone H3)
- HHT2 (histone H3)
- HSV2 (phosphatidylinositol-3,5-bisphosphate binding protein HSV2)
- HTB1 (histone H2B)
- HTB2 (histone H2B)
- IME2 (protein kinase IME2)
- IPL1 (aurora kinase)
- IRE1 (bifunctional endoribonuclease/protein kinase IRE1)
- ISW1 (chromatin-remodeling ATPase ISW1)
- KSP1 (putative serine/threonine protein kinase KSP1)
- LAG1 (sphingosine N-acyltransferase LAG1)
- LAS17 (actin-binding protein LAS17)
- LSP1 (lipid-binding protein LSP1)
- MAM33 (Mam33p)
- MCM2 (MCM DNA helicase complex subunit MCM2)
- MRX7 (Mrx7p)
- NAP1 (histone chaperone NAP1)
- NCL1 (tRNA (cytosine-C5-)-methyltransferase)
- NNT1 (S-adenosylmethionine-dependent methyltransferase)
- NOP16 (Nop16p)
- NOT5 (CCR4-NOT core subunit NOT5)
- OYE2 (NADPH dehydrogenase)
- PAC10 (tubulin-binding prefolding complex subunit PAC10)
- PDR1 (drug-responsive transcription factor PDR1)
- PIL1 (lipid-binding protein PIL1)
- PRE10 (proteasome core particle subunit alpha 7)
- RAD53 (serine/threonine/tyrosine protein kinase RAD53)
- RCK2 (serine/threonine protein kinase RCK2)
- RGI2 (Rgi2p)
- RIB2 (bifunctional DRAP deaminase/tRNA pseudouridine synthase RIB2)
- SPB4 (ATP-dependent RNA helicase SPB4)
- SSB2 (Hsp70 family ATPase SSB2)
- STM1 (Stm1p)
- UBP10 (ubiquitin-specific protease UBP10)
- VAM6 (Vam6p)
- VCX1 (Vcx1p)
- VPS27 (ESCRT-0 subunit protein VPS27)
- YDJ1 (type I HSP40 co-chaperone YDJ1)
- YJR096W (aldo-keto reductase superfamily protein)
- YJR142W (uncharacterized protein)
- YOR238W (uncharacterized protein)
